Organism: Homo sapiens
Source: Harmonizome dataset COMPARTMENTS Text-mining Protein Localization Evidence Scores
Set type: cellular component
Association: protein-cellular component associations from automated text-mining of biomedical literature
Measurement: association by text-mining

Genes (90):
AGL, TGDS, CDSN, SCRN3, GALP, TIGD1, ALG5, SKAP2, MYBL1, CDCA4, DPM1, NHLH2, OCM, OCM2, LYZ, SIGLEC10, SGTA, ALLC, BIK, ARHGEF19, USP9X, NSUN2, PLEKHN1, CLTA, TFF1,
DAZAP2, CXCL1, ALG11, ETFB, FTL, FTH1, SUGP1, LRG1, FN1, PRDX1, GNPDA1, GPD1, UPRT, F2, NME3, PDZK1IP1, PSMC5, NME4, CLEC4M, ANTXR2, ACADS, MPEG1, UGDH, ANTXR1, VPS4B,
STIP1, ACRV1, NT5C1A, PPARGC1B, LBP, HMGA2, ALDOC, NME2, ALDOB, PI3, MUC5B, CWC15, ARAF, LGALS1, P4HTM, HSPD1, ADH5, CHRM2, ALDOA, PHF12, CALCOCO2, MGAM, SDHA, RBSN, ACSS2,
THRB, DDX21, IGHV3-30, FRY, MANBA, C1S, CLPP, HADH, STOM, GRN, ALDH2, AGA, LAP3, FLNC, ICAM3

Set: s-layer
A crystalline protein layer surrounding some bacteria. (Gene Ontology, GO_0030115)
